mitotic spindle organization
Xenopus tropicalis, Gene Ontology annotations

A process that is carried out at the cellular level which results in the assembly, arrangement of constituent parts, or disassembly of the microtubule spindle during a mitotic cell cycle.

Identifier: GO:0007052
Synonyms: mitotic spindle organisation; spindle organization and biogenesis during mitosis
Parent terms: is a spindle organization; is a microtubule cytoskeleton organization involved in mitosis
Child terms with annotated genes: mitotic spindle elongation (7); mitotic spindle disassembly (3); mitotic spindle assembly (20)
Aspect: biological process
Evidence codes: IBA biological aspect of ancestor; IEA electronic annotation; ISS sequence or structural similarity

Genes annotated directly (4):
- aurka (aurora kinase A): acts upstream of or within, IEA | involved in, IBA
- bccip (BRCA2 and CDKN1A interacting protein): acts upstream of or within, ISS
- ndc80 (NDC80 kinetochore complex component): acts upstream of or within, ISS
- spc25 (SPC25, NDC80 kinetochore complex component): acts upstream of or within, ISS

Genes annotated directly: acts upstream of or within, IEA (4):
- tacc3 (transforming acidic coiled-coil containing protein 3)
- cep126 (centrosomal protein 126)
- tacc1 (transforming, acidic coiled-coil containing protein 1)
- tacc2 (transforming, acidic coiled-coil containing protein 2)

Genes annotated directly: involved in, IBA (23):
birc5l plk5 ckap5 dctn6 LOC100494653 kif4a kif21b tubg1 efhc1 birc5 kif21a aurkb wdr62 kif27 cenph kif7 ptpa pcnt plk2 plk1 stil plk3 dlgap5

Further genes annotated to more specific terms (21):
- kif20b (kinesin family member 20B)
- map9 (microtubule associated protein 9)
- clasp1 (cytoplasmic linker associated protein 1)
- prc1.2 (protein regulator of cytokinesis 1, gene 2)
- kif11 (kinesin family member 11)
- abraxas1 (abraxas 1, BRCA1 A complex subunit)
- racgap1 (Rac GTPase activating protein 1)
- prc1 (protein regulator of cytokinesis 1)
- spast (spastin)
- racgap1.2 (Rac GTPase activating protein 1 gene2)
- vcp (valosin containing protein)
- spice1 (spindle and centriole associated protein 1)
- tpx2 (TPX2, microtubule-associated)
- znf207 (zinc finger protein 207)
- kif23 (kinesin family member 23)
- afg2b (AFG2 AAA ATPase homolog B)
- abraxas2 (abraxas 2, BRISC complex subunit)
- kif3b (kinesin family member 3B)
- mzt1 (mitotic spindle organizing protein 1)
- map10 (microtubule associated protein 10)
- arhgef10 (Rho guanine nucleotide exchange factor 10)
